CD8+ T Cell Undefined Human
Homo sapiens, Enrichr library CellMarker 2024

Set type: marker genes of a cell type
Resource: http://bio-bigdata.hrbmu.edu.cn/CellMarker/

Genes (17):
CD28 IL7R CD27 NKG7 GZMA CD7 CD3E CD2 KLRB1 IL2RA CD8A CD5 ENTPD1 CD3D ITGB3 SELL CD8B
